# Radial deviation of finger

Organism: Homo sapiens
Source: DisGeNET, all sources
Class: Finding

Score 0.1 to 0.3 (42):
ALX3, ATRX, BBS1, BMPR1B, BRAF, DVL1, DVL3, EZH2, FGD1, FGFR3, GCK, IGF1, IGF1R, INS, PDX1, KCNJ11, SMAD4, ROR2, PIK3R1, MAP2K1, PTPN11, ABCC8, WNT5A, NAA10, OFD1,
NOG, CRLF1, MED12, CD96, SF3B4, CHSY1, CLCF1, SIN3A, PHGDH, ANKRD11, BCOR, MKS1, IFT122, TRPV4, CPLANE1, CCDC28B, ESCO2

UMLS: C1836189
